Organism: Mus musculus
Source: Enrichr library MGI Mammalian Phenotype 2017
Set type: genes associated with a phenotype

Genes (10):
Cd14, Cgas, Clec4n, Dhx58, Irf8, Lgals3, Slc15a4, Tbk1, Ticam2, Tirap

Gene list: MP:0008555 abnormal interferon secretion
